ZNF578 (zinc finger protein 578)
Homo sapiens, ChEA3 tissue library, cervix

Content: genes co-expressed with the factor in samples of this tissue

Co-expressed genes (300):
GBP1P1 EMX2 SCUBE1 PCNX2 FAM110D FAM76A PPM1N RP11-345J4.3 SYCP3 GDPGP1 SLITRK1 HMGN1P14 EFR3B ALG14 TRIM72 SLC4A1 LRRC37A AC074141.3 LMO3 ZNF75A FAM178B CNDP1 GNPTAB CACNA1A ADCY9
BAG4 HNF1B BROX RP11-628J14.1 SULT1A1 AC006509.7 ELAVL3 GPR35 CCNDBP1 RIPPLY3 UBTFL11 CDKL1 PPIAL4G IL1RAPL1 ZNF66 AMER3 RP1-34L19.1 CTC1 ZSWIM1 SLC25A48 SRGAP2B RP5-994D16.11 MIR9-1HG CELF5 DPP6
CNR2 RP11-325O24.5 RNASEH2B NOVA1 OPRK1 FOXB1 RAB12 LRRC19 PSG2 C9orf78 ADAMTS18 MDGA2 CD180 PPARA GPLD1 PCDHB1 DCLRE1C AC004386.4 RAB2B MON1B USF1 EMCN GPATCH2 HINT3 SPATA4
FCGR2A ZNF333 TTC39C SLC23A3 LLNLF-187D8.1 AC083899.1 SERAC1 RPS2P45 CACNA1E SLC25A42 HES7 U2AF1L4 ZNF610 KB-1980E6.2 FGF8 PAX5 GRIA4 AFMID ZBTB20 PDE11A RPS3AP46 ZNF285 AC008686.1 SLC60A2P1 KLLN
LRRC4C TBR1 ABC7-42418200C9.1 CTD-2062F14.2 MYO3B AC091493.1 MIXL1 PPIL6 FAM234B PARD6B RND2 SLC15A1 ATP8A2 POU2F3 ADRB1 GCM1 ENPP1 RP11-93O17.2 CELF4 KXD1 ZNF320 RHD RP11-154D6.2 DOK2 NIFKP4
ZNF652 SLC26A4 SFI1 FGF18 BTBD7P1 ZNF483 SIAE KCNMB4 TCEANC HP CD3G RP11-503N18.5 FAM117A DAW1 FBXL17 ZNF284 LYPD4 TMC5 MTHFD2P1 ZNF286B TNFRSF13C MSX1 PRCP MS4A10 GPM6B
CCNC ASGR1 TPSB2 MMACHC STAG2 ARHGAP44 EIF4BP7 RND1 ZC2HC1C FMR1 ERBB3 PCSK2 GFAP CPEB1 RHOXF2B SHOX ICA1L SYT14 CNKSR2 AL354828.1 FAM124A RP11-820K3.2 AGBL2 ADD2 PIGX
SHROOM1 DPPA4 SIX3 ANKS4B RP4-569D19.5 RP11-638L3.4 HABP2 RP11-788M5.3 CT45A9 RSRC1 OR2A2 RNF5P1 CT45A8 KLHL33 DNAJB5P1 KRT18P36 MYADML ZNF546 ZNF683 ATP5MC2P4 FOXJ1 PCDH9 BCLAF1P2 HMGN1P16 RPSAP6
KLHDC1 COMP RP1-203P18.1 GAPDHP68 RP11-350G24.2 CBX3P9 LGI1 KCNMB1 MED15P9 RP11-451G4.2 PGBD4 HMGB3P24 MAST3 METTL16 ARIH1 ZNF385D HTATSF1P1 PDILT TRIM67 IRX2 RP5-928E24.4 PAFAH2 MIGA1 BTN3A2 RP11-1021N1.1
KBTBD7 RP11-475E11.9 ZNF570 MIA2 LIPC PLCE1 GNRHR2P1 F8A2 USP27X MTX1LP PAK5 ZNF492 AC005086.2 RPL7AP66 MIR1915HG GLDN ANKRD13D TPI1P1 SLC5A5 FKBP9P1 NKAP C19orf48P GLRA1 ASPRV1 ROR1
CACNA1D MEMO1 KIF19 PCDHGB6 RBFOX3 ADAM5 ZNF792 GNG3 SCRG1 ZNF688 ZNF268 FILIP1 ITPRIPL1 GDF5 AARS1P1 ABC12-47043100G14.2 ABC9-43961700F1.1 ABCB10P1 ABHD17AP8 AC002127.2 AC004386.3 AC004866.1 AC005042.1 AC005176.3 AC005357.1
AC005626.3 AC006070.12 AC006133.3 AC006133.7 AC006328.1 AC006335.10 AC006335.6 AC006366.3 AC006390.4 AC006445.1 AC006499.9 AC006987.5 AC006989.2 AC007115.3 AC007274.2 AC007274.5 AC007322.1 AC007322.3 AC007322.5 AC007322.7 AC007742.3 AC007967.3 AC007967.4 AC008173.1 AC008622.1
